Organism: Arabidopsis thaliana
Source: miEAA, miRBase Seed family mature

microRNAs (1):
- ath-miR829-3p.1

microRNA set: GCUCUGA
